Organism: Homo sapiens
Source: Enrichr library Jensen DISEASES
Set type: genes associated with a disease
Resource: http://diseases.jensenlab.org/

Genes (17):
- ADAMTS6 (ADAM metallopeptidase with thrombospondin type 1 motif 6)
- ARID1A (AT-rich interaction domain 1A)
- ARID1B (AT-rich interaction domain 1B)
- BANF1 (barrier to autointegration nuclear assembly factor 1)
- CPED1 (cadherin like and PC-esterase domain containing 1)
- DLX6-AS1 (DLX6 antisense RNA 1)
- FAM3C (FAM3 metabolism regulating signaling molecule C)
- H3BQ06
- PHF6 (PHD finger protein 6)
- SMARCA2 (SWI/SNF related BAF chromatin remodeling complex subunit ATPase 2)
- SMARCA4 (SWI/SNF related BAF chromatin remodeling complex subunit ATPase 4)
- SMARCB1 (SWI/SNF related BAF chromatin remodeling complex subunit B1)
- SMARCC2 (SWI/SNF related BAF chromatin remodeling complex subunit C2)
- SMARCE1 (SWI/SNF related BAF chromatin remodeling complex subunit E1)
- SOX11 (SRY-box transcription factor 11)
- TBC1D24 (TBC1 domain family member 24)
- WNT16 (Wnt family member 16)

Set: Coffin-Siris syndrome
